TOX4
Homo sapiens, Enrichr library BioPlex 2017

Set type: proteins that physically interact with the named protein or belong to its complex
Resource: http://bioplex.hms.harvard.edu/

Genes (10):
KLK7, CST6, TOX2, SERPINA12, SERPINB8, ALOX12B, KPRP, A2ML1, PPP1R10, IFNA13
